negative regulation of sarcomere organization
Canis lupus familiaris, Gene Ontology annotations

Any process that decreases the rate, frequency or extent of myofibril assembly by organization of muscle actomyosin into sarcomeres. The sarcomere is the repeating unit of a myofibril in a muscle cell, composed of an array of overlapping thick and thin filaments between two adjacent Z discs.

Identifier: GO:0060299
Synonyms: negative regulation of sarcomere organisation
Parent terms: is a negative regulation of cell development; is a negative regulation of cytoskeleton organization; is a regulation of sarcomere organization; is a negative regulation of organelle assembly; is a negative regulation of supramolecular fiber organization
Regulates: negatively regulates sarcomere organization
Aspect: biological process
Evidence codes: IEA electronic annotation

Genes annotated directly (1):
- CAV3 (caveolin 3): involved in, IEA
